GO term: methionine adenosyltransferase activity
Species: Saccharomyces cerevisiae S288C
Database: Gene Ontology annotations
Description: Catalysis of the reaction: ATP + L-methionine + H2O = phosphate + diphosphate + S-adenosyl-L-methionine.
Identifier: GO:0004478
Parent terms: is a transferase activity, transferring alkyl or aryl (other than methyl) groups
Aspect: molecular function
Evidence codes: IBA biological aspect of ancestor; IDA direct assay; IEA electronic annotation; IGI genetic interaction; NAS non-traceable author statement; RCA reviewed computational analysis

Genes annotated directly (2):
- SAM2 (methionine adenosyltransferase SAM2): enables, IDA PMID:18078345; IEA; IBA; RCA (occurs in cytosol; has input water; has input ATP(4-); has output diphosphoric acid; has output hydrogenphosphate); 3 more
- SAM1 (methionine adenosyltransferase SAM1): enables, IGI with SAM2 PMID:3316224; IEA; IBA; RCA (part of L-methionine cycle; occurs in cytosol; has input water; has input ATP(4-); has input L-methionine zwitterion); 3 more

Complexes and other annotated entities (1):
- SESAME metabolic enzyme complex: enables, NAS PMID:26527276
